# decreased uterus weight

Organism: Mus musculus (genes given as human orthologs)
Source: Harmonizome dataset MPO Gene-Phenotype Associations
Set type: phenotype
Association: gene-phenotype associations from phenotyping studies of knockout mice
Measurement: association by various assays depending on phenotype

reduction in the weight of the female organ of gestation (Mammalian Phenotype Ontology, MP_0004905)

Genes (15):
BMAL1, CFTR, CYP19A1, EGR1, ESR1, FSHR, KISS1, KISS1R, LEPR, LHX3, MARK2, UBE3A, VDR, VGF, WHRN

Link: http://www.informatics.jax.org/searches/Phat.cgi?id=MP:0004905
